Organism: Homo sapiens
Source: Probes & Drugs

Targets (7):
- HTR2B (5-hydroxytryptamine receptor 2B): biochemical pActivity 5.96
- PPO3: biochemical pActivity 4.36
- PPO2: biochemical pActivity 4.36
- PPO1: biochemical pActivity 4.36
- HTR2A (5-hydroxytryptamine receptor 2A): biochemical pActivity 5.96
- PPO4: biochemical pActivity 4.36
- HTR2C (5-hydroxytryptamine receptor 2C): biochemical pActivity 5.96

Compound: PD006096
